# cannabis abuse

Organism: Drosophila melanogaster
Source: Alliance of Genome Resources disease annotations
Evidence codes: IEA electronic annotation

A substance abuse that involves the recurring use of cannabis despite negative consequences.

Associated genes (6):
- nan (nanchung): implicated via orthology, IEA based on TRPV1 (Hsa)
- Ace (Acetylcholine esterase): marker via orthology, IEA based on BCHE (Hsa)
- vn (vein): marker via orthology, IEA based on NRG1 (Hsa)
- GluRIB (Glutamate receptor IB): implicated via orthology, IEA based on Gria2 (Rno)
- GluRIA (Glutamate receptor IA): implicated via orthology, IEA based on Gria2 (Rno)
- Nmdar2 (NMDA receptor 2): implicated via orthology, IEA based on Grin2b (Rno)

Identifier: DOID:9505
Synonyms: cannabis related disorder; cannabis use disorder; hashish abuse; marihuana abuse; marijuana abuse
Parent terms: is a substance abuse
